Organism: Homo sapiens
Source: INOH, ConsensusPathDB

Genes (272):
ADCY1, ADCY10, ADCY2, ADCY3, ADCY4, ADCY5, ADCY6, ADCY7, ADCY8, ADCY9, ADORA1, ADORA2A, ADORA2B, ADORA3, AGT, AGTR1, AGTR2, AREG, AVP, BDNF, BMP10, BMP15, BMP2, BMP3, BMP4,
BMP5, BMP6, BMP7, BMP8B, BRAF, BTC, CALCA, CALCB, CCK, CD40LG, CD80, CD86, CGA, CGB3, CGB5, CGB7, CGB8, CRH, CSF2, CSF3, CSH1, CSH2, CXCL8, CXCR1, CXCR2,
DBI, DHH, DLL1, DLL3, DLL4, DRD1, DRD2, DRD3, DRD4, DRD5, EDN1, EDN2, EDN3, EGF, EPO, EREG, FASLG, FGF1, FGF10, FGF11, FGF13, FGF14, FGF16, FGF17, FGF18,
FGF19, FGF2, FGF20, FGF21, FGF22, FGF23, FGF3, FGF4, FGF5, FGF6, FGF7, FGF8, FGF9, FSHB, FZD1, FZD10, FZD2, FZD3, FZD4, FZD5, FZD6, FZD7, FZD8, FZD9, GAL,
GAST, GCG, GDF10, GDF11, GDF2, GDF3, GDF5, GDF6, GDF7, GDF9, GDNF, GH1, GHRH, GIP, GNAI1, GNAI2, GNAQ, GNAS, GNB3, GNB5, GNGT2, GNRH1, GRM1, GRM2, GRM3,
GRM4, GRM5, GRM6, GRM7, GRM8, GRP, HBEGF, HGF, IFNA1, IFNA10, IFNA13, IFNA14, IFNA16, IFNA17, IFNA2, IFNA21, IFNA4, IFNA5, IFNA6, IFNA7, IFNA8, IFNB1, IFNG, IFNW1, IGF1,
IGF2, IHH, IL10, IL11, IL12A, IL12B, IL13, IL15, IL16, IL17A, IL18, IL1A, IL1B, IL3, IL4, IL5, IL6, IL7, IL9, INHA, INHBA, INHBB, INHBC, INHBE, INS,
JAG1, JAG2, KITLG, KNG1, LEP, LHB, LIF, LTA, MAP2K1, MAP2K2, MAPK1, MAPK3, MLN, MSTN, NDP, NGF, NODAL, NPPA, NPY, NRG1, NRG2, NRG3, NRG4, NTF3, NTF4,
OXT, PDGFA, PDGFB, POMC, PPY, PRL, PRLH, PYY, RAP1A, RAP1B, RAPGEF3, RAPGEF4, RGS1, RGS10, RGS11, RGS12, RGS13, RGS14, RGS16, RGS17, RGS18, RGS19, RGS2, RGS20, RGS3,
RGS4, RGS5, RGS6, RGS7, RGS8, RGS9, SCT, SHH, SMO, SST, TAC1, TAC3, TGFA, TGFB1, TGFB2, TGFB3, THPO, TMIGD3, TNF, TNFSF10, TRH, TSHB, TXLNA, VEGFA, VEGFB,
VEGFC, VEGFD, VIP, WNT1, WNT10A, WNT10B, WNT11, WNT16, WNT2, WNT2B, WNT3, WNT3A, WNT4, WNT5A, WNT5B, WNT6, WNT7A, WNT7B, WNT8A, WNT8B, WNT9A, WNT9B

Pathway: GPCR signaling-G alpha s Epac and ERK
